GO term: Rho GDP-dissociation inhibitor activity
Species: Candida albicans SC5314
Database: Gene Ontology annotations
Description: Prevents the dissociation of GDP from the small GTPase Rho, thereby preventing GTP from binding.
Identifier: GO:0005094
Parent terms: is a GDP-dissociation inhibitor activity
Aspect: molecular function
Evidence codes: IBA biological aspect of ancestor; IEA electronic annotation

Genes annotated directly (4):
- CAALFM_C101840CA (uncharacterized protein): enables, IEA; IBA
- CAALFM_C114020WA (uncharacterized protein): enables, IEA; IBA
- CAALFM_C601480WA (uncharacterized protein): enables, IEA; IBA
- RDI1 (Rdi1p): enables, IBA
